microRNA set: MRPL58
Species: Homo sapiens
Database: miEAA, miRTarBase mature

microRNAs (13):
- hsa-miR-4464
- hsa-miR-514a-3p
- hsa-miR-7854-3p
- hsa-miR-374c-5p
- hsa-miR-549a-3p
- hsa-miR-33a-5p
- hsa-miR-6134
- hsa-miR-26b-5p
- hsa-miR-4477a
- hsa-miR-655-3p
- hsa-miR-126-5p
- hsa-miR-4748
- hsa-miR-514b-3p
